# Adipose-derived Stem Cell Subcutaneous Adipose Tissue Human

Organism: Homo sapiens
Source: Enrichr library CellMarker 2024
Set type: marker genes of a cell type
Resource: http://bio-bigdata.hrbmu.edu.cn/CellMarker/

Genes (10):
- CD34 (CD34 molecule)
- CD44 (CD44 molecule (IN blood group))
- ITGB1 (integrin subunit beta 1)
- MME (membrane metalloendopeptidase)
- NANOG (Nanog homeobox)
- PECAM1 (platelet and endothelial cell adhesion molecule 1)
- POU5F1 (POU class 5 homeobox 1)
- SOX2 (SRY-box transcription factor 2)
- THBD (thrombomodulin)
- THY1 (Thy-1 cell surface antigen)
